vascular endothelial growth factor receptor 3 binding
Xenopus tropicalis, Gene Ontology annotations

Binding to a vascular endothelial growth factor receptor 3.

Identifier: GO:0043185
Synonyms: fms-like-tyrosine kinase (Flt)-4 binding; VEGF receptor 3 binding; VEGFR 3 binding
Parent terms: is a vascular endothelial growth factor receptor binding
Aspect: molecular function
Evidence codes: IEA electronic annotation

Genes annotated directly (1):
- vegfc (vascular endothelial growth factor C): enables, IEA
